Organism: Arabidopsis thaliana
Source: Gene Ontology annotations
Aspect: cellular component
Evidence codes: HDA high-throughput direct assay; IDA direct assay

Genes annotated directly (54):
- TL29 (ascorbate peroxidase 4): located in, HDA PMID:11719511
- AT2G44920 (Tetratricopeptide repeat (TPR)-like superfamily protein): located in, HDA PMID:11719511
- FTSH1 (FTSH protease 1): located in, HDA PMID:11719511
- Pnsl5 (cyclophilin 20-2): located in, HDA PMID:11719511
- PPD6: located in, HDA PMID:11719511
- FNR1 (ferredoxin-NADP[+]-oxidoreductase 1): located in, HDA PMID:11719511
- AT4G26555 (FKBP-like peptidyl-prolyl cis-trans isomerase family protein): located in, IDA PMID:24124981
- AT1G67280 (Glyoxalase/Bleomycin resistance protein/Dioxygenase superfamily protein): located in, HDA PMID:11719511
- CHL (chloroplastic lipocalin): located in, IDA PMID:19674405
- CYP38 (cyclophilin 38): located in, HDA PMID:11719511
- DRT112 (Cupredoxin superfamily protein): located in, HDA PMID:11719511
- PSBQA (photosystem II subunit QA): located in, HDA PMID:11719511
- PSBO1 (PS II oxygen-evolving complex 1): located in, HDA PMID:11719511
- VAR2 (FtsH extracellular protease family): located in, HDA PMID:11719511
- AT1G20810 (FKBP-like peptidyl-prolyl cis-trans isomerase family protein): located in, HDA PMID:11719511
- PETE1 (plastocyanin 1): located in, HDA PMID:11719511
- AT2G43560 (FKBP-like peptidyl-prolyl cis-trans isomerase family protein): located in, HDA PMID:11719511
- PPL1 (PsbP-like protein 1): located in, HDA PMID:11719511; IDA PMID:32277833
- ROC4 (rotamase CYP 4): located in, HDA PMID:11719511
- PSBQ-2 (photosystem II subunit Q-2): located in, HDA PMID:11719511
- PSBO2 (photosystem II subunit O-2): located in, HDA PMID:11719511
- DEG1 (DegP protease 1): located in, HDA PMID:11719511
- AT4G02530: located in, HDA PMID:11719511
- FKBP13 (FK506-binding protein 13): located in, HDA PMID:11719511
- AT5G13410 (FKBP-like peptidyl-prolyl cis-trans isomerase family protein): located in, HDA PMID:11719511
- PSBP-2 (photosystem II subunit P-2): located in, HDA PMID:11719511
- AT5G53490 (Tetratricopeptide repeat (TPR)-like superfamily protein): located in, HDA PMID:11719511
- atpB (ATP synthase CF1 beta subunit): located in, HDA PMID:11719511
- PPD5 (PsbP domain protein (Mog1/PsbP/DUF1795-like photosystem II reaction center PsbP family protein)): located in, HDA PMID:11719511
- CS26 (cysteine synthase 26): located in, IDA PMID:22829322
- AT4G17740 (Peptidase S41 family protein): located in, HDA PMID:11719511
- DEG5 (DEGP protease 5): located in, HDA PMID:11719511
- AT3G15520 (Cyclophilin-like peptidyl-prolyl cis-trans isomerase family protein): located in, HDA PMID:11719511
- HCF136 (photosystem II stability/assembly factor, chloroplast (HCF136)): located in, HDA PMID:11719511
- FIB (fibrillin): located in, HDA PMID:11719511
- AT1G77090: located in, HDA PMID:11719511
- RBCS1A (ribulose bisphosphate carboxylase small chain 1A): located in, HDA PMID:11719511
- TLP18.3: located in, HDA PMID:11719511
- AT5G35100 (Cyclophilin-like peptidyl-prolyl cis-trans isomerase family protein): located in, HDA PMID:11719511
- AT1G76450 (Photosystem II reaction center PsbP family protein): located in, HDA PMID:11719511
- AT5G52970: located in, HDA PMID:11719511
- FBA1 (fructose-bisphosphate aldolase 1): located in, HDA PMID:11719511
- atpA (ATP synthase CF1 alpha subunit): located in, HDA PMID:11719511
- AT4G22240 (Plastid-lipid associated protein PAP / fibrillin family protein): located in, HDA PMID:11719511
- AT3G60370 (FKBP-like peptidyl-prolyl cis-trans isomerase family protein): located in, HDA PMID:11719511
- DEG8 (Trypsin family protein with PDZ domain-containing protein): located in, HDA PMID:11719511
- PPD1: located in, HDA PMID:11719511
- PGL34 (plastoglobulin 34kD): located in, HDA PMID:11719511
- PSBP-1 (photosystem II subunit P-1): located in, HDA PMID:11719511
- AT4G24930: located in, HDA PMID:11719511
- NPQ1 (non-photochemical quenching 1): located in, HDA PMID:11719511
- FIB4 (Plastid-lipid associated protein PAP / fibrillin family protein): located in, HDA PMID:11719511
- AT5G46390 (Peptidase S41 family protein): located in, HDA PMID:11719511
- HCF164 (Thioredoxin superfamily protein): located in, IDA PMID:11701887; IDA PMID:16997915

Further genes annotated to more specific terms (27):
AT1G12250, AT1G18170, AT1G21500, AT1G73655, AT2G28605, AT3G05410, AT3G09490, AT3G10060, AT3G57680, AT3G63540, AT4G19830, AT4G23895, AT4G23900, CYTC6A, EDA3, LPA19, NDPK3, PAM68, PnsL1, PnsL2, PnsL3, PnsL4, PQL3, PRXQ, PSAN,
PSB27, YCF37

GO term: thylakoid lumen
The volume enclosed by a thylakoid membrane.
Identifier: GO:0031977
Parent terms: is a cellular anatomical structure; part of thylakoid
Child terms with annotated genes: plastid thylakoid lumen (67)
